# DDX49

Organism: Homo sapiens
Source: miEAA, NPInter mature

microRNAs (54):
- hsa-miR-103a-2-5p
- hsa-miR-106a-3p
- hsa-miR-106b-3p
- hsa-miR-107
- hsa-miR-1205
- hsa-miR-1226-3p
- hsa-miR-1228-3p
- hsa-miR-1236-3p
- hsa-miR-1266-5p
- hsa-miR-1281
- hsa-miR-136-3p
- hsa-miR-145-3p
- hsa-miR-146a-3p
- hsa-miR-146b-3p
- hsa-miR-192-3p
- hsa-miR-20b-3p
- hsa-miR-2110
- hsa-miR-215-5p
- hsa-miR-22-3p
- hsa-miR-25-3p
- hsa-miR-3126-3p
- hsa-miR-3130-3p
- hsa-miR-3137
- hsa-miR-3165
- hsa-miR-3177-5p
- hsa-miR-3184-3p
- hsa-miR-3202
- hsa-miR-342-3p
- hsa-miR-370-3p
- hsa-miR-378a-5p
- hsa-miR-378b
- hsa-miR-378c
- hsa-miR-378d
- hsa-miR-378e
- hsa-miR-378f
- hsa-miR-378h
- hsa-miR-378i
- hsa-miR-422a
- hsa-miR-423-5p
- hsa-miR-4271
- hsa-miR-486-3p
- hsa-miR-491-3p
- hsa-miR-508-3p
- hsa-miR-511-5p
- hsa-miR-519d-3p
- hsa-miR-520g-3p
- hsa-miR-526b-3p
- hsa-miR-592
- hsa-miR-597-5p
- hsa-miR-7153-5p
- hsa-miR-766-3p
- hsa-miR-892a
- hsa-miR-92a-2-5p
- hsa-miR-93-3p
